Organism: Mus musculus (genes given as human orthologs)
Source: Harmonizome dataset MPO Gene-Phenotype Associations
Set type: phenotype
Association: gene-phenotype associations from phenotyping studies of knockout mice
Measurement: association by various assays depending on phenotype

Genes (36):
ABCD1, ANXA1, APOE, ARID5B, ASIP, B4GALT1, CPAP, CRH, CRHR1, CYP11A1, CYP11B1, CYP11B2, DRD2, GLRB, KISS1, KISS1R, LEPR, LHX3, LY6E, MC2R, NKX2-1, NR0B1, NR3C1, NR5A1, NTRK2,
PBX1, PDPK1, PEX13, PEX2, POMC, RET, SCG5, SLC23A2, SOAT1, STAR, TLR2

Set: abnormal adrenal cortex morphology
any structural anomaly of the thick outer layer of the adrenal gland that produces and secretes steroid hormones such as corticosterone, estrone and aldosterone (Mammalian Phenotype Ontology, MP_0008288)
Link: http://www.informatics.jax.org/searches/Phat.cgi?id=MP:0008288
